# mmu-miR-6974-3p

Organism: Mus musculus
Source: DIANA-TarBase v9

Targets supported by HITS-CLIP (5):
- Kmt2a (lysine (K)-specific methyltransferase 2A)
- Spag9 (sperm associated antigen 9)
- Il6ra (interleukin 6 receptor, alpha)
- Gstp3 (glutathione S-transferase pi 3)
- Smc4 (structural maintenance of chromosomes 4)
